# Splat_423, allen brain

Organism: Homo sapiens
Source: Human Reference Atlas ASCT+B tables
Organ: allen brain
References: Siletti, Kimberly et al. 2022. "Transcriptomic diversity of cell types across the adult human brain." bioRxiv. https://doi.org/10.1101/2022.10.12.511898; https://doi.org/10.1101/2022.10.12.511898

Gene markers (3):
- PROX1 (prospero homeobox 1)
- TSHZ2 (teashirt zinc finger homeobox 2)
- SOX6 (SRY-box transcription factor 6)

Located in: brain
